Compound: Milataxel
Species: Homo sapiens
Database: Probes & Drugs

Targets (15):
- TUBB4A (tubulin beta 4A class IVa): inhibitor; drug target
- TUBA1A (tubulin alpha 1a): inhibitor; drug target
- TUBB4B (tubulin beta 4B class IVb): inhibitor; drug target
- TUBB3 (tubulin beta 3 class III): inhibitor; drug target
- TUBB2B (tubulin beta 2B class IIb): inhibitor; drug target
- TUBB1 (tubulin beta 1 class VI): inhibitor; drug target
- TUBA1B (tubulin alpha 1b): inhibitor; drug target
- TUBA1C (tubulin alpha 1c): inhibitor; drug target
- TUBB8 (tubulin beta 8 class VIII): inhibitor; drug target
- TUBB (tubulin beta class I): inhibitor; drug target
- TUBA3C (tubulin alpha 3c): inhibitor; drug target
- TUBA4A (tubulin alpha 4a): inhibitor; drug target
- TUBB2A (tubulin beta 2A class IIa): inhibitor; drug target
- TUBA3E (tubulin alpha 3e): inhibitor; drug target
- TUBB6 (tubulin beta 6 class V): inhibitor; drug target
